microRNA set: Stevens-Johnson Syndrome
Species: Homo sapiens
Database: miEAA, HMDD precursor

microRNAs (1):
- hsa-mir-155
